Ehlers-Danlos syndrome
Caenorhabditis elegans, Alliance of Genome Resources disease annotations

A collagen disease that is characterized by extremely flexible joints, elastic skin, and excessive bruising caused by a heritable defect in collagen synthesis, which leads to marked healing difficulties. EDS has five cardinal signs, which may be present to some degree in all of the subtypes. These five cardinal signs are skin fragility, blood vessel fragility, skin hyperelasticity, joint hypermobility, and characteristic subcutaneous nodules.

Identifier: DOID:13359
Synonyms: cutis elastica; cutis hyperelastica; Ehlers Danlos Disease; elastic skin
Parent terms: is a syndrome; is a vascular hemostatic disease; is a collagen disease; is a Skin Abnormalities; is a Genetic Skin Diseases
Child terms with annotated genes: Ehlers-Danlos syndrome spondylodysplastic type 2 (1); Ehlers-Danlos syndrome classic-like 1 (2); Ehlers-Danlos syndrome classic-like 2 (2); Ehlers-Danlos syndrome kyphoscoliotic type 1 (1); Ehlers-Danlos syndrome kyphoscoliotic type 2 (1); Ehlers-Danlos syndrome spondylodysplastic type 1 (1); Ehlers-Danlos syndrome spondylodysplastic type 3 (1); occipital horn syndrome (1); X-linked cardiac valvular dysplasia (1); Ehlers-Danlos Syndrome Type 7 (1)
Evidence codes: IEA electronic annotation; IMP mutant phenotype

Associated genes (7):
- let-268 (Procollagen-lysine,2-oxoglutarate 5-dioxygenase): implicated via orthology, IEA based on Plod1 (Mmu)
- adt-1 (A disintegrin and metalloproteinase with thrombospondin motifs adt-1;Peptidase M12B domain-containing protein): implicated via orthology, IEA based on ADAMTS2 (Hsa)
- let-805 (Fibronectin type-III domain-containing protein;SHOCT domain-containing protein): implicated via orthology, IEA based on TNXB (Hsa)
- C18E9.7 (protein-tyrosine-phosphatase): implicated via orthology, IEA based on TNXB (Hsa)
- sqv-2 (Beta-1,3-galactosyltransferase sqv-2): implicated via orthology, IEA based on b3galt6 (Dre)
- sqv-3 (Xylosylprotein 4-beta-galactosyltransferase): implicated via orthology, IEA based on b4galt7 (Dre); IEA based on B4GALT7 (Hsa) | implicated, IMP PMID:12417421
- zipt-13 (Zrt (ZRT), Irt- (IRT-) like Protein Transporter): implicated via orthology, IEA based on SLC39A13 (Hsa)

Further genes annotated to more specific terms (5):
egl-21, cua-1, fkb-7, cpd-2, fln-1
